Organism: Danio rerio
Source: FishEnrichr library GO Biological Process 2018
Set type: genes annotated to a Gene Ontology biological process

Genes (27):
si:ch211-51c14, rab4a, rab5c, notch1a, pacsin1a, rab21, pllp, aak1b, rab5aa, rab5b, unc119b, mib1, rab5ab, pacsin1b, unc119a1, notch3, pacsin3, pacsin2, rab20, ophn1, aak1a, wnt11, rab4b, bmp2k, zgc:91999,
ston2, dmxl2

Set: regulation of endocytosis (GO:0030100)
